Organism: Xenopus laevis
Source: Gene Ontology annotations
Aspect: molecular function
Evidence codes: IEA electronic annotation

Genes annotated directly (2):
- eif4ebp2.L: enables, IEA
- eif4ebp2.S: enables, IEA

GO term: eukaryotic initiation factor 4E binding
Binding to eukaryotic initiation factor 4E, a polypeptide factor involved in the initiation of ribosome-mediated translation.
Identifier: GO:0008190
Synonyms: eIF4E binding
Parent terms: is a translation initiation factor binding
